Organism: Mus musculus
Source: miEAA, GO Annotations indirect mature

microRNAs (25):
- mmu-miR-129-5p
- mmu-miR-15a-5p
- mmu-miR-15b-5p
- mmu-miR-16-5p
- mmu-miR-181a-5p
- mmu-miR-1907
- mmu-miR-195a-5p
- mmu-miR-26a-5p
- mmu-miR-291a-3p
- mmu-miR-294-5p
- mmu-miR-295-5p
- mmu-miR-3093-5p
- mmu-miR-3102-3p
- mmu-miR-322-5p
- mmu-miR-374b-5p
- mmu-miR-377-3p
- mmu-miR-448-5p
- mmu-miR-466f-3p
- mmu-miR-466q
- mmu-miR-467f
- mmu-miR-497a-5p
- mmu-miR-669c-3p
- mmu-miR-672-3p
- mmu-miR-7a-5p
- mmu-miR-7b-5p

microRNA set: commitment of neuronal cell to specific neuron type in forebrain (GO:0021902)
